# GOBP_RESPONSE_TO_INSULIN

Organism: Mus musculus
Source: MSigDB 2026.2.Mm, GO biological process

response to insulin

Members (337):
Apol6, Gkap1, Gpr82, Cad, Esrra, Ggh, Rhoq, Ncoa1, Col6a1, Pid1, Sgcb, Vps13c, Meak7, Lep, Col1a1, Mup2, Pip4k2b, Mapk14, Rb1, Rbp4, Lpl, Cav2, Usf1, Slc2a8, Mc4r,
Kat2b, Pik3r1, Hras, Mtor, Cul7, Eif6, Nucks1, Zfp592, Il10, Bcar1, Slc27a4, Ucp3, Egr1, Mir423, Rab31, Sirt1, Pcsk9, Prkaa1, Tsc2, Slc9a1, Epm2aip1, Ghsr, Mapk1, Foxo1, Marcks,
Erfe, Irs4, Egr2, Ncl, Agt, Srsf3, Fut7, Ccdc92, Slc27a1, Acvr1c, Kbtbd2, Mapkap1, Cat, Trim72, Aanat, Insig1, Irs3, Atp6v1g1, Sik2, Pak1, Rela, Zfp36l1, Atp6v1f, Cbs, Uso1,
Arv1, Igf1, Appl2, Pde3b, Mfn2, Opa1, Mir494, Gpld1, Ceacam2, Slc39a14, Lpin2, Ahsg, Rbm4, Jmjd8, Foxo4, Gpam, Ndel1, Akt2, Grb2, Sos2, Hmga1, Ywhag, Eif4ebp1, Atp6v1h, Serpina12,
Raf1, Sgk1, Igf1r, Gstp1, Gsk3a, Akt1, Mup3, Ins1, Otop1, Irs1, Lpin1, Mir143, Gm11967, Cd2ap, Rbx1, Prkdc, Slc2a4, Vwa2, Cyp27b1, Trpv4, Retn, Klf15, Stxbp3, Grk2, Rps6kb1,
Blvra, Got1, Vamp2, Dnai1, Sesn3, Cela2a, Tat, Obp2a, Cry2, Mapk3, Slc2a1, Fbp1, Myo5a, Cyp51, Myo1c, Pkm, Pip4k2c, Insrr, Irf3, Kcnj8, Rps6kb2, Fbxw8, Gsk3b, Sh2b2, Srsf5,
Pip4k2a, Pdpk1, Ctsd, Tnfrsf11a, Sorl1, Insig2, Hsd11b2, Nppa, Lonp1, Oprk1, G6pc1, Atp6v0d1, Mup11, Rab10, Bglap2, Alas1, Errfi1, Atp2b1, Ptpre, Il1b, Tns2, Mup4, Tbc1d4, Grb14, Trarg1,
Atp6v1d, C1qtnf12, Prkcq, Cpeb1, Igfbp1, Hadh, Pik3r3, Smarcc1, Ucn2, Atp6v0e, Igf2, Osbpl8, Dennd4c, Cflar, Gpr21, Ogt, Atp6v0b, Apc, Syap1, Appl1, Socs7, Cry1, Sos1, Ucp2, Nck1,
Src, Prlh, Cul3, Stxbp4, Alpl, Bcar3, Kcnq1, Ptpn1, Gck, Insr, Ncoa2, Ide, Ahdc1, Pck2, Ptprj, Eif4ebp2, Ceacam1, Foxc2, Gclc, Vgf, Sesn2, Rps6, Cp, Grb10, Phip,
Enpp1, Pdk4, Atp6v0a2, Mtcl2, Atp6v1a, Scap, Ccl2, Hmgcs2, Bglap, Socs3, Jun, C1qtnf9, Atp6v1c1, Kank1, Tsc1, Xbp1, Inppl1, Cd101, Lmbrd1, Ncoa5, Ppara, Parp1, Pklr, Trib3, Nr1h4,
Ankrd26, Mup5, Uchl3, Tnf, Irs2, Fos, Eef2k, Khk, Agrp, Shc1, Foxe1, Pou4f2, Zdhhc7, Akt3, Gh, Prkcz, Otc, Pten, Inhbb, Prkca, Socs1, Sco1, Pln, Sort1, Fer,
Fabp3, Ptprf, Blvrb, Cdk2, Rab8a, Zfp106, Ghrhr, C2cd5, Capn10, Prkci, Pck1, Snx5, Pdk2, Inpp5k, Uprt, Srsf6, Zbtb7b, Prkcb, Echdc3, Rab13, Ache, Sp1, Nucb2, Atp6v0c, Slc25a33,
Ptpn11, Mzb1, Cartpt, Map2k1, Scly, Cyfip1, Mstn, Ins2, Ptpn2, Ptpra, Car3, Rpe65, Zbed3, Hadha, Sorbs1, Wdtc1, Cited1, Galp, Hdac9, Pik3r2, Mup1, Pik3ca, Srebf1, Plcb1, Cpeb2,
Lpin3, Pparg, Eprs1, Adipor1, Adipoq, Bglap3, Rarres2, Abcc2, Ffar3, Csrp3, Star, Prkcd

Exact source: GO:0032868
